Organism: Schizosaccharomyces pombe
Source: PomBase single-locus phenotype annotations

Genes whose perturbation gives this phenotype (4):
- clr4 (histone lysine H3-K9 methyltransferase (Suv39) Clr4): clr4delta (deletion, Chromatin immunoprecipitation experiment) PMID:25245948; clr4delta (deletion, Chromatin immunoprecipitation experiment) PMID:23771057; clr4delta (deletion, Chromatin immunoprecipitation experiment) PMID:24240238
- poz1 (protein Poz1): poz1delta (deletion, Chromatin immunoprecipitation experiment) PMID:24240238; poz1-W209A (amino_acid_mutation, Not assayed or wild type, Chromatin immunoprecipitation experiment) PMID:24240238
- sir2 (histone deacetylase, Sirtuin family, NAD-dependent Sir2): sir2-N247A (amino_acid_mutation, Not assayed or wild type, Chromatin immunoprecipitation experiment) PMID:23771057; sir2delta (deletion, Chromatin immunoprecipitation experiment) PMID:23771057
- tls1 (splicing factor Tls1): tls1delta (deletion, Chromatin immunoprecipitation experiment) PMID:25245948

Phenotype: abolished histone H3-K9 dimethylation at telomere during vegetative growth
A cellular process phenotype observed in the vegetative growth phase of the life cycle in which dimethylation of lysine at position 9 of histone H3 in telomeric regions does not occur.
Identifier: FYPO:0004136
Synonyms: abolished histone H3 K9 dimethylation at telomere during vegetative growth; abolished histone H3-K9 dimethylation at telomeric region during vegetative growth; abolished histone H3K9me2 at telomere during vegetative growth; abolished histone lysine H3 K9 dimethylation at telomere during vegetative growth; abolished telomeric histone H3-K9 dimethylation during vegetative growth; histone H3-K9 dimethylation abolished at telomere during vegetative growth
Parent terms: is a abolished histone H3-K9 methylation at telomere during vegetative growth; is a abolished histone H3-K9 dimethylation during vegetative growth
